Transcription factor: ARG81 (Arg81p)
Organism: Saccharomyces cerevisiae
Source: TFLink, small- and large-scale evidence

Targets (295):
AAC1, ACK1, ADA2, ADE4, AGP3, AIM36, AKR2, ALG11, APS1, ARD1, ARG1, ARG3, ARG5, ARG8, ARG81, ARP8, ARR2, ATG1, ATG13, ATG22, ATG9, ATO3, ATP12, BDF2, BMT5,
BNA3, BNS1, BOI1, BUD27, CAB3, CAR1, CAR2, CBK1, CCT4, CDC33, CDC9, CGR1, CIN4, CLB2, CLG1, COP1, COX7, CPA1, CSE4, CSN9, CTR3, CUP9, CUR1, CYT2, DBP6,
DBP9, DFG5, DIG2, DIM1, DIP5, DLD3, DNM1, DOT5, DPS1, ECM11, ECM16, ECM21, EGD2, EPL1, EST2, EUC1, EXO70, FAP7, FAR10, FCF2, FDH2, FLO1, FSF1, FYV1, FYV7,
GAL7, GET4, GPD2, GUK1, HAT2, HMLALPHA2, HOS2, HSP26, IAH1, IMA3, IME2, IMG2, IMP3, INO4, INP53, IST2, ISW2, ITR2, IWR1, IZH2, JLP1, KDX1, KEL1, KRE6, KTR1,
LCB4, LHS1, LOC1, MAK21, MAK32, MAM3, MCH4, MCH5, MCT1, MDM20, MDM31, MFM1, MLP1, MMM1, MMS22, MMS4, MNL2, MOT2, MPC54, MPP6, MRP13, MRPL6, MRPS17, MRPS28, MRX10,
MSH5, MTG1, MUS81, NCA2, NDL1, NEJ1, NIF3, NIP7, NMA111, NMD3, NMD5, NOC2, NOP10, NPP1, NTF2, NUP145, NUP84, NVJ1, OGG1, OLE1, OYE2, PAH1, PAI3, PAN2, PAU16,
PBP1, PBY1, PCI8, PCL1, PDR18, PEP3, PEX21, PEX5, PFY1, PGS1, PHM6, PHO5, PHO89, PIP2, PNS1, POP5, PPM2, PPR1, PRM7, PRP28, PRP39, PSF3, PSO2, PUS2, PUT1,
RAX1, RBS1, RDS3, RET1, RFC1, RFC5, RGT1, RHO4, RKR1, RMD1, RNQ1, RNT1, RPL12B, RPL22B, RPL27A, RPL35A, RPL37A, RPL42B, RPL9B, RPN7, RPS10A, RPS14B, RPS1A, RPS21A, RPS21B,
RPS23B, RPS26B, RPS27B, RPS28B, RPS29A, RPS30A, RPS6B, RPS8B, RRN3, RRP14, RRP40, RSA1, RTF1, SAK1, SAP30, SAS5, SCY1, SEC7, SEF1, SGF29, SHE2, SHH3, SHS1, SIA1, SIP4,
SIT4, SLF1, SMD3, SME1, SNM1, SPC29, SPC34, SPG3, SPL2, SPO75, SPS2, SRB4, SRL3, SRO77, SRP14, SRP21, SRP68, SRS2, SSS1, STB6, STH1, STU2, SWI1, SWT21, SYF1,
TAF10, TAF13, TDA6, TDH2, TED1, TEF1, TFB3, TGS1, THP1, TIP20, TMA20, TMA7, TMT1, TPM1, TRM13, TRS23, TRS31, TVP23, TY1B-ER2, TY1B-GR2, TYE7, TYW1, UBA2, ULS1, UPS3,
URA8, UTP11, VAM6, VPS13, VPS52, VPS54, VPS71, VPS74, VPS9, VTH2, YAR1, YCS4, YIP1, YME2, YRF1-3, YRF1-6, YRF1-7, YSP3, ZPS1, ZRT1
